# nucleolar ribonuclease P complex

Organism: Mus musculus
Source: Gene Ontology annotations
Aspect: cellular component
Evidence codes: IBA biological aspect of ancestor; IDA direct assay; IEA electronic annotation; ISO sequence orthology

A ribonuclease P complex located in the nucleolus of a eukaryotic cell, where it catalyzes the 5' endonucleolytic cleavage of precursor tRNAs to yield mature tRNAs. Eukaryotic nucleolar ribonuclease P complexes generally contain a single RNA molecule that is necessary but not sufficient for catalysis, and several protein molecules.

Genes annotated directly (4):
- Rpp40 (ribonuclease P 40 subunit): part of, IEA; ISO; ISO PMID:9630247
- Rpp30 (ribonuclease P/MRP 30 subunit): part of, IBA; IEA; ISO
- Pop5 (processing of precursor 5, ribonuclease P/MRP family (S. cerevisiae)): part of, IDA PMID:11413139; IEA; ISO
- Rpp21 (ribonuclease P 21 subunit): part of, IBA; IEA; ISO

Genes annotated directly: part of, IEA; ISO (6):
Pop1, Pop4, Pop7, Rpp14, Rpp25, Rpp38

Identifier: GO:0005655
Synonyms: nucleolar RNase P complex
Parent terms: is a multimeric ribonuclease P complex; is a nuclear protein-containing complex; part of nucleolus
